# Neuron, Undefined

Organism: Homo sapiens
Source: CellMarker 2.0
Tissue: Undefined
Condition: normal

Marker genes (65):
- 160 kDa neurofilament medium: company (PMID )
- 200kDa neurofilament heavy: company (PMID )
- ACE (angiotensin I converting enzyme): reported as CD143; company (PMID )
- ACKR3 (atypical chemokine receptor 3): reported as CXCR7; company (PMID )
- ALCAM (activated leukocyte cell adhesion molecule): reported as CD166; company (PMID )
- BCL2 (BCL2 apoptosis regulator): company (PMID )
- CD200 (CD200 molecule): company (PMID )
- CD24 (CD24 molecule): company (PMID ); experiment (PMID 32710154)
- CD47 (CD47 molecule): company (PMID )
- CD6 (CD6 molecule): company (PMID )
- CDH2 (cadherin 2): reported as CD325; company (PMID )
- CSF3 (colony stimulating factor 3): company (PMID )
- CSF3R (colony stimulating factor 3 receptor): experiment (PMID 34587478)
- CST3 (cystatin C): experiment (PMID 34587478)
- CX3CL1 (C-X3-C motif chemokine ligand 1): company (PMID )
- CX3CR1 (C-X3-C motif chemokine receptor 1): company (PMID )
- DCX (doublecortin): experiment (PMID 32887689, 33152263)
- DLG4 (discs large MAGUK scaffold protein 4): reported as PSD95; company (PMID )
- DLX1 (distal-less homeobox 1): experiment (PMID 33152263)
- Doublecortin: company (PMID )
- Erythropoietin receptor: company (PMID )
- FOS (Fos proto-oncogene, AP-1 transcription factor subunit): company (PMID )
- FUT4 (fucosyltransferase 4): reported as CD15; company (PMID )
- HES5 (hes family bHLH transcription factor 5): experiment (PMID 33152263)
- HMGB2 (high mobility group box 2): experiment (PMID 33152263)
- IL11 (interleukin 11): reported as IL-11; company (PMID )
- ISL2 (ISL LIM homeobox 2): experiment (PMID 34045434)
- L1CAM (L1 cell adhesion molecule): reported as CD171; company (PMID )
- LHX6 (LIM homeobox 6): review (PMID 33249453)
- LYZ (lysozyme): experiment (PMID 34587478)
- MAP2 (microtubule associated protein 2): company (PMID ); experiment (PMID 31431722, 32826963, 32887689, 33531666)
- MAP2ab: company (PMID )
- MNX1 (motor neuron and pancreas homeobox 1): experiment (PMID 31431722)
- NCAM1 (neural cell adhesion molecule 1): reported as CD56; company (PMID )
- NDNF (neuron derived neurotrophic factor): review (PMID 33249453)
- NECTIN2 (nectin cell adhesion molecule 2): reported as CD112; company (PMID )
- Nestin: company (PMID )
- NEUROD1 (neuronal differentiation 1): experiment (PMID 33152263)
- Neurofilament heavy protein (NF-H): company (PMID )
- Neurofilament medium protein (NF-M): company (PMID )
- NGFR (nerve growth factor receptor): reported as CD271; company (PMID )
- NRP1 (neuropilin 1): reported as CD304; company (PMID )
- NTNG1 (netrin G1): review (PMID 33249453)
- PAX5 (paired box 5): company (PMID )
- PRNP (prion protein (Kanno blood group)): reported as CD230; company (PMID )
- PROM1 (prominin 1): reported as CD133; company (PMID )
- PRRT2 (proline rich transmembrane protein 2): reported as PKC; company (PMID )
- RBFOX3 (RNA binding fox-1 homolog 3): company (PMID ); experiment (PMID 33531666)
- SATB2 (SATB homeobox 2): review (PMID 33249453)
- SEMA4D (semaphorin 4D): reported as CD100; company (PMID )
- SIRPA (signal regulatory protein alpha): company (PMID )
- SIRPB1 (signal regulatory protein beta 1): reported as CD172b; company (PMID )
- SNAP25 (synaptosome associated protein 25): experiment (PMID 31431722)
- SOX2 (SRY-box transcription factor 2): experiment (PMID 33152263)
- SRC (SRC proto-oncogene, non-receptor tyrosine kinase): company (PMID )
- STMN2 (stathmin 2): experiment (PMID 33382996)
- Synaptophysin: company (PMID )
- TGF-beta: company (PMID )
- THY1 (Thy-1 cell surface antigen): reported as CD90; company (PMID )
- TSPAN7 (tetraspanin 7): reported as CD231; company (PMID )
- Tuj1: experiment (PMID 31422865)
- TYROBP (transmembrane immune signaling adaptor TYROBP): experiment (PMID 34587478)
- VCAM1 (vascular cell adhesion molecule 1): reported as CD106; company (PMID )
- VIM (vimentin): experiment (PMID 33152263)
- VIP (vasoactive intestinal peptide): review (PMID 33249453)

Cell Ontology: CL:0000540
Papers: CRISPR Interference-Based Platform for Multimodal Genetic Screens in Human iPSC-Derived Neurons. Neuron 2019 (PMID 31422865) | Deconstructing Stepwise Fate Conversion of Human Fibroblasts to Neurons by MicroRNAs. Nature immunology 2019 (PMID 31431722) | The quest of cell surface markers for stem cell therapy. Cellular and molecular life sciences : CMLS 2020 (PMID 32710154) | Integrative analyses prioritize GNL3 as a risk gene for bipolar disorder. Molecular psychiatry 2020 (PMID 32826963) | High-throughput single-cell functional elucidation of neurodevelopmental disease-associated genes reveals convergent mechanisms altering neuronal differentiation. Genome research 2020 (PMID 32887689) | Defining the Teratoma as a Model for Multi-lineage Human Development. Cell 2020 (PMID 33152263) | FR-Match: robust matching of cell type clusters from single cell RNA sequencing data using the Friedman-Rafsky non-parametric test. Briefings in bioinformatics 2020 (PMID 33249453) | Cross-Comparison of Human iPSC Motor Neuron Models of Familial and Sporadic ALS Reveals Early and Convergent Transcriptomic Disease Signatures. Cell systems 2021 (PMID 33382996)
